Organism: Caenorhabditis elegans
Source: WormBase anatomy annotations

Genes expressed here (1):
- glna-1 (glutaminase): WBPaper00005281

Structure: mc3DR
Pharyngeal marginal cell
Identifier: WBbt:0004294
Parent terms: is a mc3 precursor
